positive regulation of 1-phosphatidyl-1D-myo-inositol 4,5-bisphosphate biosynthetic process
Mus musculus, Gene Ontology annotations

Any process that activates or increases the frequency, rate or extent of 1-phosphatidyl-1D-myo-inositol 4,5-bisphosphate biosynthetic process.

Identifier: GO:1902648
Synonyms: positive regulation of 1-phosphatidyl-1D-myo-inositol 4,5-bisphosphate anabolism; positive regulation of 1-phosphatidyl-1D-myo-inositol 4,5-bisphosphate biosynthesis; positive regulation of 1-phosphatidyl-1D-myo-inositol 4,5-bisphosphate formation; positive regulation of 1-phosphatidyl-1D-myo-inositol 4,5-bisphosphate synthesis; up regulation of 1-phosphatidyl-1D-myo-inositol 4,5-bisphosphate anabolism; up regulation of 1-phosphatidyl-1D-myo-inositol 4,5-bisphosphate biosynthesis
Parent terms: is a positive regulation of phospholipid biosynthetic process; is a regulation of 1-phosphatidyl-1D-myo-inositol 4,5-bisphosphate biosynthetic process
Regulates: positively regulates 1-phosphatidyl-1D-myo-inositol 4,5-bisphosphate biosynthetic process
Aspect: biological process
Evidence codes: IEA electronic annotation; ISO sequence orthology

Genes annotated directly (4):
- Dgkh (diacylglycerol kinase, eta): involved in, ISO
- Pitpnm2 (phosphatidylinositol transfer protein, membrane-associated 2): involved in, ISO
- Plch2 (phospholipase C, eta 2): involved in, ISO
- Pitpnm1 (phosphatidylinositol transfer protein, membrane-associated 1): involved in, IEA; ISO
